Organism: Pseudomonas aeruginosa PAO1
Source: Gene Ontology annotations
Aspect: molecular function
Evidence codes: IBA biological aspect of ancestor; IEA electronic annotation

Genes annotated directly (4):
- acpP: enables, IBA; IEA
- mdcC: enables, IEA
- PA1869: enables, IBA; IEA
- PA3334: enables, IBA

GO term: acyl carrier activity
Binding an acyl group and presenting it for processing or offloading to a cognate enzyme. Covalently binds the acyl group via a phosphopantetheine prosthetic group and mediates protein-protein interactions with the enzyme conferring specificity. The acyl carrier protein (ACP) presents substrates to enzymes involved in fatty acid biosynthesis or in polyketide secondary metabolite biosynthesis.
Identifier: GO:0000036
Synonyms: ACP phosphopantetheine attachment site binding involved in fatty acid biosynthetic process
Parent terms: is a ACP phosphopantetheine attachment site binding; is a phosphopantetheine-dependent carrier activity
